Organism: Caenorhabditis elegans
Source: Alliance of Genome Resources disease annotations
Evidence codes: IEA electronic annotation

Associated genes (1):
- vab-15 (Homeobox protein vab-15): implicated via orthology, IEA based on MSX2 (Hsa)

Disease: craniosynostosis 2
A craniosynostosis characterized by a highly variable craniosynostosis with frontal bossing, turribrachycephaly and cloverleaf skull anomaly that has material basis in heterozygous mutation in the MSX2 gene on chromosome 5q35.
Identifier: DOID:0061009
Synonyms: craniosynostosis, Boston-type; craniosynostosis, type 2; craniosynostosis, Warman-type; CRS2; CSB; Warman-Mulliken-Hayward syndrome
Parent terms: is a autosomal dominant disease; is a visual epilepsy; is a syndrome; is a craniosynostosis
